# AZD-5438

Organism: Homo sapiens
Source: Probes & Drugs

Targets (42):
- CDK16 (cyclin dependent kinase 16): inhibitor; drug target
- MAPK9 (mitogen-activated protein kinase 9): biochemical pActivity 5.72
- PRKD2 (protein kinase D2): biochemical pActivity 5.64
- CCND1 (cyclin D1): biochemical pActivity 6.35
- CDK17 (cyclin dependent kinase 17): inhibitor; drug target
- CCND3 (cyclin D3): biochemical pActivity 7.68
- GSK3A (glycogen synthase kinase 3 alpha): biochemical pActivity 7.26
- IRAK3 (interleukin 1 receptor associated kinase 3): biochemical pActivity 6.11
- MAPK8 (mitogen-activated protein kinase 8): biochemical pActivity 5.78
- CDK20 (cyclin dependent kinase 20): inhibitor; drug target
- FECH (ferrochelatase): biochemical pActivity 5.59
- CSNK2A2 (casein kinase 2 alpha 2): biochemical pActivity 5.72
- CCNB1 (cyclin B1): biochemical pActivity 7.8
- CDK3 (cyclin dependent kinase 3): inhibitor; drug target
- CDK12 (cyclin dependent kinase 12): inhibitor; drug target
- CDK9 (cyclin dependent kinase 9): inhibitor; biochemical pActivity 7.7
- KCNH2 (potassium voltage-gated channel subfamily H member 2): biochemical pActivity 5.5
- CDK11B (cyclin dependent kinase 11B): inhibitor; drug target
- CSNK1D (casein kinase 1 delta): biochemical pActivity 5.93
- CDK18 (cyclin dependent kinase 18): inhibitor; drug target
- CCNA2 (cyclin A2): biochemical pActivity 7.78
- CDK2 (cyclin dependent kinase 2): inhibitor; biochemical pActivity 8.22
- CCNE1 (cyclin E1): biochemical pActivity 8.22
- CDK5R1 (cyclin dependent kinase 5 regulatory subunit 1): biochemical pActivity 7.85
- GSK3B (glycogen synthase kinase 3 beta): biochemical pActivity 7.21
- CDK15 (cyclin dependent kinase 15): inhibitor; drug target
- AAK1 (AP2 associated kinase 1): biochemical pActivity 6.64
- CDK1 (cyclin dependent kinase 1): inhibitor; biochemical pActivity 7.8
- CCNA1 (cyclin A1): biochemical pActivity 7.47
- CDK6 (cyclin dependent kinase 6): biochemical pActivity 7.23
- BMP2K (BMP2 inducible kinase): biochemical pActivity 6.08
- CSNK1A1 (casein kinase 1 alpha 1): biochemical pActivity 5.49
- CDK5 (cyclin dependent kinase 5): biochemical pActivity 6.2
- CDK8 (cyclin dependent kinase 8): inhibitor; drug target
- CCNT1 (cyclin T1): biochemical pActivity 7.7
- CDK14 (cyclin dependent kinase 14): inhibitor; drug target
- CDK13 (cyclin dependent kinase 13): inhibitor; drug target
- CDK19 (cyclin dependent kinase 19): inhibitor; drug target
- CDK10 (cyclin dependent kinase 10): inhibitor; drug target
- CCNH (cyclin H): biochemical pActivity 6.09
- CDK7 (cyclin dependent kinase 7): biochemical pActivity 5.63
- CDK4 (cyclin dependent kinase 4): biochemical pActivity 6.35
